Gene list: ganglioneuroblastoma
Species: Homo sapiens
Database: Harmonizome dataset DISEASES Text-mining Gene-Disease Association Evidence Scores
Description: A moderately malignant neoplasm composed of primitive neuroectodermal cells dispersed in myxomatous or fibrous stroma intermixed with mature ganglion cells. It may undergo transformation into a neuroblastoma. It arises from the sympathetic trunk or less frequently from the adrenal medulla, cerebral cortex, and other locations. Cervical ganglioneuroblastomas may be associated with HORNER SYNDROME and the tumor may occasionally secrete vasoactive intestinal peptide, resulting in chronic diarrhea.. A neuroblastic tumor characterized by the presence of neuroblastic cells, ganglion cells, and a stroma with Schwannian differentiation constituting more than fifty-percent of the tumor volume. There are two histologic subtypes identified: ganglioneuroblastoma, intermixed and ganglioneuroblastoma, and nodular.|A moderately malignant neoplasm composed of primitive neuroectodermal cells dispersed in myxomatous or fibrous stroma intermixed with mature ganglion cells. It may undergo transformation into a neuroblastoma. It arises from the sympathetic trunk or less frequently from the adrenal medulla, cerebral cortex, and other locations. Cervical ganglioneuroblastomas may be associated with HORNER SYNDROME and the tumor may occasionally secrete vasoactive intestinal peptide, resulting in chronic diarrhea (MeSH).|A neuroblastic tumor characterized by the presence of neuroblastic cells, ganglion cells, and a stroma with Schwannian differentiation constituting more than fifty-percent of the tumor volume. There are two histologic subtypes identified: ganglioneuroblastoma, intermixed and ganglioneuroblastoma, nodular. (Experimental Factor Ontology, EFO_0000502)
Set type: disease
Association: gene-disease associations from automated text-mining of biomedical literature
Measurement: association by text-mining

Genes (61):
MYCN VIP ENO2 NTS NUMBL DOCK6 GNS GALP SYP PRLH PHOX2B SST NOTO CHGA SKI WASF3 ENO3 FABP7 NPY ENO1 PDXK HTR1A HLA-DOB POMC MIB1
KDM1A CTH PRIMA1 ALK TH NMT1 ID2 DAP FGF8 FTL FTH1 SULT2B1 UTS2 NF1 CD82 GAPDH NGF CXCR5 CD177 ADCYAP1 KRT20 RBP3 HTRA1 PCNA HCRT
CD58 CXCL13 MAEA MDM2 PDLIM7 EDNRB MGMT CD9 SDHB BDNF CDKN1A
